glycosaminoglycan catabolic process
Homo sapiens, Harmonizome dataset GO Biological Process Annotations 2015

The chemical reactions and pathways resulting in the breakdown of glycosaminoglycans, any one of a group of polysaccharides that contain amino sugars. (Gene Ontology, GO_0006027)

Link: http://amigo.geneontology.org/amigo/term/GO:0006027
Set type: biological process

Genes (60):
AGRN, ARSB, BCAN, BGN, CD44, CEMIP, CHP1, CSPG4, CSPG5, DCN, FGF2, FMOD, FUCA1, GALNS, GLB1, GNS, GPC1, GPC2, GPC3, GPC4, GPC5, GPC6, GUSB, HEXA, HEXB,
HGSNAT, HMMR, HPSE, HPSE2, HSPG2, HYAL1, HYAL2, HYAL3, HYAL4, IDS, IDUA, KERA, LUM, LYG1, LYG2, LYVE1, NAGLU, NCAN, OGN, OMD, PGLYRP1, PGLYRP2, PGLYRP3, PGLYRP4, PRELP,
SDC1, SDC2, SDC3, SDC4, SGSH, SLC9A1, SPACA3, STAB2, TGFB1, VCAN
